Organism: Homo sapiens
Source: Enrichr library HuBMAP ASCTplusB augmented 2022
Set type: marker genes of a cell type
Resource: https://hubmapconsortium.github.io/ccf-asct-reporter/

Genes (100):
- SYT13 (synaptotagmin 13)
- ACTL6B (actin like 6B)
- CHGB (chromogranin B)
- FRRS1L (ferric chelate reductase 1 like)
- ATP8A2 (ATPase phospholipid transporting 8A2)
- AMER3 (APC membrane recruitment protein 3)
- CALN1 (calneuron 1)
- CCDC177 (coiled-coil domain containing 177)
- SYNPR (synaptoporin)
- SMIM18 (small integral membrane protein 18)
- SPOCK3 (SPARC (osteonectin), cwcv and kazal like domains proteoglycan 3)
- HS6ST3 (heparan sulfate 6-O-sulfotransferase 3)
- CACNA1B (calcium voltage-gated channel subunit alpha1 B)
- RALYL (RALY RNA binding protein like)
- SHISA6 (shisa family member 6)
- CPLX2 (complexin 2)
- CADPS (calcium dependent secretion activator)
- GABRG2 (gamma-aminobutyric acid type A receptor subunit gamma2)
- NKAIN2 (sodium/potassium transporting ATPase interacting 2)
- CLEC2L (C-type lectin domain family 2 member L)
- PTPN5 (protein tyrosine phosphatase non-receptor type 5)
- CADM3 (cell adhesion molecule 3)
- PAK5 (p21 (RAC1) activated kinase 5)
- CFC1 (cryptic, EGF-CFC family member 1)
- SLC32A1 (solute carrier family 32 member 1)
- NSG2 (neuronal vesicle trafficking associated 2)
- GLRA2 (glycine receptor alpha 2)
- DOK6 (docking protein 6)
- SYT4 (synaptotagmin 4)
- MYT1L (myelin transcription factor 1 like)
- SIAH3 (siah E3 ubiquitin protein ligase family member 3)
- CNTN6 (contactin 6)
- SULT4A1 (sulfotransferase family 4A member 1)
- GRM1 (glutamate metabotropic receptor 1)
- TMEM130 (transmembrane protein 130)
- SLC12A5 (solute carrier family 12 member 5)
- NRXN1 (neurexin 1)
- UBE2QL1 (ubiquitin conjugating enzyme E2 QL1)
- CACNA1E (calcium voltage-gated channel subunit alpha1 E)
- CHRNA4 (cholinergic receptor nicotinic alpha 4 subunit)
- SVOP (SV2 related protein)
- ZCCHC12 (zinc finger CCHC-type containing 12)
- ATP1A3 (ATPase Na+/K+ transporting subunit alpha 3)
- RIIAD1 (regulatory subunit of type II PKA R-subunit domain containing 1)
- LRRTM1 (leucine rich repeat transmembrane neuronal 1)
- TMEM196 (transmembrane protein 196)
- RIT2 (Ras like without CAAX 2)
- KCNJ9 (potassium inwardly rectifying channel subfamily J member 9)
- VWC2 (von Willebrand factor C domain containing 2)
- PPP1R1A (protein phosphatase 1 regulatory inhibitor subunit 1A)
- CALY (calcyon neuron specific vesicular protein)
- GALNTL6 (polypeptide N-acetylgalactosaminyltransferase like 6)
- GNG3 (G protein subunit gamma 3)
- CNTN4 (contactin 4)
- CLVS2 (clavesin 2)
- NRG3 (neuregulin 3)
- SCN2A (sodium voltage-gated channel alpha subunit 2)
- SNAP91 (synaptosome associated protein 91)
- HPCAL4 (hippocalcin like 4)
- GRM3 (glutamate metabotropic receptor 3)
- RUNDC3A (RUN domain containing 3A)
- HMGCLL1 (3-hydroxy-3-methylglutaryl-CoA lyase like 1)
- STMN4 (stathmin 4)
- MARCHF11 (membrane associated ring-CH-type finger 11)
- CTNNA2 (catenin alpha 2)
- BSN (bassoon presynaptic cytomatrix protein)
- ADCYAP1 (adenylate cyclase activating polypeptide 1)
- STMN2 (stathmin 2)
- CELF5 (CUGBP Elav-like family member 5)
- ST8SIA3 (ST8 alpha-N-acetyl-neuraminide alpha-2,8-sialyltransferase 3)
- SLC17A6 (solute carrier family 17 member 6)
- CELF3 (CUGBP Elav-like family member 3)
- GAD2 (glutamate decarboxylase 2)
- UNC79 (unc-79 subunit of NALCN channel complex)
- RBFOX1 (RNA binding fox-1 homolog 1)
- GDAP1L1 (ganglioside induced differentiation associated protein 1 like 1)
- RFPL1 (ret finger protein like 1)
- RGS8 (regulator of G protein signaling 8)
- HCRTR2 (hypocretin receptor 2)
- GLT1D1 (glycosyltransferase 1 domain containing 1)
- INA (internexin neuronal intermediate filament protein alpha)
- RIMBP2 (RIMS binding protein 2)
- CELF4 (CUGBP Elav-like family member 4)
- CUX2 (cut like homeobox 2)
- CLVS1 (clavesin 1)
- GRM5 (glutamate metabotropic receptor 5)
- OPCML (opioid binding protein/cell adhesion molecule like)
- FNDC9 (fibronectin type III domain containing 9)
- MC4R (melanocortin 4 receptor)
- OLFM3 (olfactomedin 3)
- CHRNB2 (cholinergic receptor nicotinic beta 2 subunit)
- KLHL1 (kelch like family member 1)
- IQSEC3 (IQ motif and Sec7 domain ArfGEF 3)
- RAB3C (RAB3C, member RAS oncogene family)
- SCN3B (sodium voltage-gated channel beta subunit 3)
- PRMT8 (protein arginine methyltransferase 8)
- SV2C (synaptic vesicle glycoprotein 2C)
- FSTL5 (follistatin like 5)
- HRH3 (histamine receptor H3)
- LRRC3B (leucine rich repeat containing 3B)

Gene set: Inh L5-6 SST FBN2 - Brain
